regulation of plasma membrane bounded cell projection organization
Sus scrofa, Gene Ontology annotations

Any process that modulates the frequency, rate or extent of a process involved in the formation, arrangement of constituent parts, or disassembly of plasma membrane bounded cell projections.

Identifier: GO:0120035
Parent terms: is a regulation of cell projection organization
Regulates: regulates plasma membrane bounded cell projection organization
Child terms with annotated genes: regulation of neuron projection development (176); regulation of microvillus organization (12); regulation of plasma membrane bounded cell projection assembly (129); regulation of lamellipodium organization (29); regulation of dendritic spine maintenance (4)
Aspect: biological process
Further genes annotated only to more specific terms: 302
Evidence codes: IBA biological aspect of ancestor; IEA electronic annotation

Genes annotated directly (1):
- TREM2 (triggering receptor expressed on myeloid cells 2): involved in, IBA; IEA

Genes annotated directly: involved in, IEA (4):
AVIL, NRP1, STK26, VIL1
